GRM1
Homo sapiens, miEAA, miRTarBase mature

microRNAs (15):
- hsa-miR-124-3p
- hsa-miR-1281
- hsa-miR-1285-3p
- hsa-miR-3187-5p
- hsa-miR-3945
- hsa-miR-4253
- hsa-miR-4505
- hsa-miR-5189-5p
- hsa-miR-5193
- hsa-miR-5196-3p
- hsa-miR-5787
- hsa-miR-612
- hsa-miR-660-3p
- hsa-miR-6860
- hsa-miR-6862-5p
